# Human papillomavirus type 16 regulatory protein (gene: E2)

Organism: Homo sapiens
Source: Enrichr library Virus-Host PPI P-HIPSTer 2020
Set type: human proteins that interact, or are predicted to interact, with a virus or viral protein
Resource: http://phipster.org/

Genes (26):
- ARHGEF4 (Rho guanine nucleotide exchange factor 4)
- ATM (ATM serine/threonine kinase)
- BAG3 (BAG cochaperone 3)
- BRCA1 (BRCA1 DNA repair associated)
- BRD4 (bromodomain containing 4)
- BRDT (bromodomain testis associated)
- ESR1 (estrogen receptor 1)
- EZR (ezrin)
- FN1 (fibronectin 1)
- GRB2 (growth factor receptor bound protein 2)
- HSP90AA1 (heat shock protein 90 alpha family class A member 1)
- LRRK2 (leucine rich repeat kinase 2)
- MSN (moesin)
- PCNA (proliferating cell nuclear antigen)
- SFN (stratifin)
- SRC (SRC proto-oncogene, non-receptor tyrosine kinase)
- STAT1 (signal transducer and activator of transcription 1)
- STAT3 (signal transducer and activator of transcription 3)
- SYVN1 (synoviolin 1)
- U2AF2 (U2 small nuclear RNA auxiliary factor 2)
- YWHAB (tyrosine 3-monooxygenase/tryptophan 5-monooxygenase activation protein beta)
- YWHAE (tyrosine 3-monooxygenase/tryptophan 5-monooxygenase activation protein epsilon)
- YWHAG (tyrosine 3-monooxygenase/tryptophan 5-monooxygenase activation protein gamma)
- YWHAH (tyrosine 3-monooxygenase/tryptophan 5-monooxygenase activation protein eta)
- YWHAQ (tyrosine 3-monooxygenase/tryptophan 5-monooxygenase activation protein theta)
- YWHAZ (tyrosine 3-monooxygenase/tryptophan 5-monooxygenase activation protein zeta)
